# IRF9 (interferon regulatory factor 9)

Organism: Homo sapiens
Source: ChIP-Atlas target genes
Method: ChIP-seq peaks within 1 kb of the transcription start site, averaged over public experiments; at most 1,000 genes are listed

Genes ranked by mean peak score (1000):
IRF9, ISG15, ADAR, PARP9, DTX3L, IFI6, DDX60, OAS3, USP18, TMEM140, HERC6, MX1, RIGI, IFIT1, APOL6, IFIT5, PNPT1, PLSCR1, CMPK2, SP110, SHISA5, PARP14, IFIT3, LAP3, SHFL,
IFI44L, BATF2, IFITM3, NAPA, STAT1, SP100, ZNFX1, OAS2, GCA, CNP, DDX60L, IFIH1, TAP1, PSMB9, ZC3HAV1, STAT2, PARP10, OAS1, HERC5, APOL2, TRIM56, TRIM14, RSAD2, IFIT2, EIF2AK2,
MVB12A, BST2, TRIM34, NMI, NCOA7, ZCWPW2, AZI2, GTPBP2, MAD2L1BP, PRKD2, POLR3F, DZANK1, UBA7, GSDMB, RBCK1, PDAP1, BUD31, CACTIN, RPS12, UBFD1, EARS2, SEC16B, ISG20, MAGOHB, COXFA4,
NBN, PSMG2, CEP76, SEC61B, ALG2, RABL2B, EFTUD2, DNAAF19, TRIM25, ACOT7, CYTH1, WBP4, ELF1, AKAP7, IFI44, DHX58, RBM43, TMEM62, NLRC5, TSNAX, BLCAP, GOSR2, CMTR1, C19orf48P, RWDD1,
NVL, SAMD9, ZNF576, IRGQ, FARSB, IPO13, IFI16, SPRYD4, IRF2, NPAS4, EXOSC5, BCKDHA, VDAC2, ZNF335, REXO1, GBP1, NUP85, NUP205, NADK, NT5C3A, RBBP5, MTRNR2L2, SMC2, SSBP1, ACTR10,
SUDS3, HSPA9, STAM, ZWILCH, RPL4, B2M, STAM2, SLC15A3, RABL2A, NSUN6, ARL5B, CD274, XAF1, LNPEP, TDRD7, TRIM21, ISCU, SART3, SMARCA5, PHF11, CASP7, TAP2, MOV10, STOML1, TENT5A,
ZNF107, GSDMD, TRIM26, PML, MRPS7, GGA3, HADHB, HADHA, OASL, UPF2, TSN, NME6, SF3B3, COG4, PES1, HLA-E, IFI27, RTP4, TMED1, MTRNR2L8, FMR1, TRIM5, PNO1, ZRANB2, DRC9,
COMMD1, CCT4, PPP2R5A, RPL35A, SIRT4, PAK1IP1, C6orf52, POLR2E, SUPV3L1, DCLRE1C, RPL21, SAMHD1, PARP4, SP140L, MYD88, PLEKHG7, JAK1, AMOTL2, KIAA1217, COA1, SELENOF, HS2ST1, ACY3, DYNC1LI2, IQSEC3,
SLC25A28, XKR7, CXCL10, OGFR, SFI1, ERAP1, SIGLECL1, RNF213, SLC35B1, VARS1, SCAMP1, PSMA3, CASP8, GGPS1, ARID4B, METAP1, NUP160, MAPKAPK5, ANAPC7, H4C12, MDK, PLAAT4, RUSC1, DHRS9, HAX1,
FAM47E, SCARB2, RPS23, ATP6AP1L, EIF4ENIF1, CFB, BAG6, NDUFAB1, HTR5A, DPH6, ECPAS, STRIP1, STX17, PIN4, HNF4G, PSMD1, H4C15, H4C14, IFI35, WDR74, GBP3, DTD2, UFM1, LZTFL1, NME7,
BLZF1, ADK, IFITM1, ATXN7, BTN3A2, TTC8, ST7, NUB1, IRF1, AP3M1, MAB21L2, BTN3A1, PROSER1, NHLRC3, ATP5MG, ATL2, NAMPT, RAB37, USP1, CDK4, PSMD12, CD68, SMARCAL1, SRFBP1, PI4KB,
SMG1, ICE1, TRIM22, BTN3A3, VTI1B, LYRM4, FARS2, APTX, POLR1B, RFFL, C1S, DNAJA1, CAPRIN1, GOLGA5, PCNA, GNA13, STK40, WHAMM, TLR3, RCAN1, SYNJ2BP-COX16, SYNJ2BP, CLCC1, HEATR5A, DHX15,
CELSR3, C2CD5, COX7A2L, MX2, ADGRF4, SLC45A4, EEF1A1, TM9SF1, CUTA, RBKS, BABAM2, SPATA1, GNG5, CDK17, FUZ, RAD23B, CASP4, GLRA1, TMEM106B, ANKRD13D, H4C2, EIF2S3B, CPLX2, NFE2L2, MT2A,
SELENOH, LGALS3BP, MYL12A, ERCC1, OSGEP, APEX1, ZNF670, OPLAH, FN1, H4C3, SLFN12, L1CAM, TJP1, MAPRE3, TBC1D32, USP42, DNPEP, DDX39B, DCTN1, UCHL5, RO60, RANBP3, SUCLG1, IGDCC3, CCDC88A,
UBE2D3, AP5Z1, SDE2, IL15, SOCS1, SRD5A1, RBSN, INSM2, GINS1, YARS1, S100PBP, CSF1, CARD19, STOML2, SS18L2, MTF2, CHGB, TAPBP, AHI1, MMAA, FZD3, BARHL1, EPSTI1, NUF2, OAZ3,
MRPL9, PLAAT5, APH1A, MRPS5, TCF7L2, DCDC2, JUN, IPO4, UEVLD, UBE2Q1, H2AC19, H2AC18, ATP5IF1, EHD4, PCGF5, MED23, ZSCAN31, RBBP6, RPL24, NDUFS7, GIPR, ARHGAP11A-SCG5, ARHGAP11A, NFATC2IP, FLT3LG,
SNX5, MGME1, SAMD9L, MIA3, RIPK1, PHACTR4, DDIT4, FUT5, ABT1, SLC7A6OS, PRMT7, PSMG4, SRP54, RPS27A, CLHC1, HDAC9, FBXL18, CASP1, PNRC2, WHR1, DXO, SNAP25, HNMT, TMEM9, NRL,
MCCC2, SPOP, TAF9, RAD17, AK6, ELK4, GNB4, TFCP2, DYRK1A, DCAF11, PARP2, SERPING1, SGO1, ADGRG7, CCNL1, OTUD5, SPATC1L, IL15RA, PSME1, CDC73, SCFD1, DHX40, BBC3, ACSS2, RMND1,
DCPH1, CCDC86, BUB1, CEACAM1, NCLN, SLC51B, RABGGTB, DCP1A, ABCC6, USF1, SEC13, GZF1, EXOSC9, SOX12, PRDX1, STX16, HSDL2, TTI2, UCKL1, TSEN15, LHFPL5, AMACR, NME1-NME2, NME1, MED25,
CDK12, SH2D5, PRRG4, KLHL18, KIF9, BCL2L13, EIF4A3, VTN, PEX3, NTSR2, ADAT2, HEXA, TOR1AIP1, MRPL44, KATNA1, FGL1, KNL1, TRIP4, CYP11A1, KDM3A, H4C11, C1GALT1, H3C15, H3C14, KDM2A,
MAPK8IP2, CXCL11, USP19, FAM111A, EPHA10, RASGRP3, ATIC, NDUFC2-KCTD14, NDUFC2, CAST, NFKBIZ, MCL1, SKP1, HEMK2, STAT3, SRRM1, EDEM2, CHMP5, BAG1, CLDN23, TM4SF1, PSMB8, FLCN, MRPS30, CWF19L1,
TRIB1, RCE1, LARS2, CLTC, PCBP1, HECTD1, COASY, SF3B4, DNAJC1, CYCS, SARS1, FKBP3, TBC1D15, GCFC2, CLPX, LRIF1, OSMR, MRPL24, AURKAIP1, XPNPEP3, ST13, N4BP2L2, POLR3E, ADAMTS6, DHDDS,
PMS2, AIMP2, SEC24C, DHRS3, USPL1, RFC1, HMGB1, MRPL27, EME1, ILF3, WSB2, RPL27, MRPS15, CENPH, AOPEP, PTGES2, CD2, AXDND1, TBL1X, NEDD1, GNAI3, ATP5MC2, SCAND1, ERAP2, GET4,
SNRPB2, KIFC3, CCNG2, TINF2, WTAP, SOD2, APOL1, BBS1, PTPRS, ZNF320, SKIC2, NELFE, DPY19L4, IKZF3, TMEM242, IARS1, PLEKHM3, NKIRAS1, NFIB, ZNF207, UBR4, EIF3C, DARS1, CDIP1, HSPE1-MOB4,
HSPE1, HSPD1, ATF3, SLC44A1, AATF, TIGD1, RAB43, MRTO4, EMC1, EIF4E2, TANK, ETFDH, C4orf46, LEMD3, CSTF1, AURKA, NEURL2, CTSA, FANCM, PAFAH2, POR, ATP5F1E, C4orf33, CTNNB1, ANKRD36,
CDK5RAP1, SNX14, ZC3H4, NGLY1, PRRC2B, TRIM44, KYAT1, INTS12, IL7, GSTCD, VNN3P, DYNLT2, ERMARD, AP5S1, RBM28, SYNRG, GTF3C3, PPM1K, MOB4, LAMP1, AFF1, KLHL12, TFRC, LRRC59, CHRNB2,
C18orf32, STX18, PSMB1, PEAK1, HMG20A, TGFBR2, SLC39A3, EPM2A, SLC7A11, ZNF273, WDR36, UBR2, PHF3, RPL3, SPTLC1, DENR, ABHD2, POLR2J3, RBM45, NSUN4, ZC3H6, FRA10AC1, FANCL, RABGGTA, ESCO1,
SNRPB, CAMK2D, MRPL45, HAL, ANKRD17, UTP11, SUB1, HPCA, HMGA1, DNAJC6, ACTR3, METTL9, RAD54L2, POLE4, DRAM1, CKS1B, PET117, KAT14, COPB1, SRRM3, G6PC3, NDUFV1, RBM7, C11orf71, ZNF224,
PON2, CLGN, SNX3, RAD9A, CRBN, APOBEC3F, SERBP1, ZFYVE27, TSLIG1, RBBP4, NSFL1C, AGT, RAPGEF5, PHF1, ECHS1, VPS29, SST, RAD9B, NR1D1, GTPBP1, FAM227B, DTWD1, TNFSF10, NCOA5, RNF31,
PSME2, GORASP2, SMYD2, PSMF1, DHRS4, ERI1, STAT6, ADPRS, STARD4, UNC80, TRIP12, GARS1, CNPY2, PPP1R12B, KANSL3, ANKRD36C, RAB5IF, SARM1, PTPN12, PGRMC2, NDUFS4, FASTKD1, DDX1, ZNF337, VCF1,
MTNAP1, SLC26A6, ARL8B, ZBTB20, PPARD, CAMTA1, HES3, CERS6, ARNT, SMARCD2, VGF, TMEM230, STK24, E2F6, VTA1, PPP4R3B, NMBR, NBPF1, RFC2, RMND5A, MFF, NR1D2, DYNC1H1, PSMB10, LARP1,
CCDC92B, C6orf89, HPS5, GTF2H1, LUC7L2, KDM1A, CMTR2, SLC12A5, USP14, THUMPD3, AIP, ZCCHC3, SLC17A5, NOC3L, ZNHIT6, RANBP2, TRMT61B, NFX1, UBA52, SECISBP2L, SNX17, SDCBP2, EIF2B4, RIN3, POLR3D,
WASHC4, RPL23, MARCHF4, JMJD1C, ISL2, CDC27, POLI, UBAP2L, LTAP1, WDR25, WARS1, DDX18, PDE4A, USP33, MRPS23, THOC3, ZFP36L1, SLC25A21, EIF2D, NDUFS3, MIPOL1, KBTBD4, GBA1, CYP4V2, ATG7,
NSMCE4A, CHCHD5, RPL31, HDAC2, ZC3H15, SCNM1, LYSMD1, RPS7, MRPS18C, HELQ, CTR9, ITPRIP, HELZ2, MANSC1, CDC5L, ASXL1, SCGN, RAB7A, PHF20, OPA1, ANKAR, SPTBN1, STK4, NUP35, NAGK,
ENOSF1, ZNF843, ZCCHC7, AAR2, ICE2, FYCO1, PIGF, GOPC, CRIPT, WDR43, TMEM222, CLEC2B, ANK1, SRSF11, LRRC40, TOMM5, RHOQ, ATP6V1E2, XIAP, SLC38A1, LRRC37A3, STAG1, POGLUT3, CELF1, ZBTB45,
CYP2J2, NPPB, DHRS4L2, SPG11, RPL37, NTPCR, SLBP, HSD17B11, BARD1, SNRPC, LRP10, KLF11, CRB1, MDC1, ASCC3, ARL6IP1, NDUFA10, BHLHE40, OGDHL, SRSF1, MRPL39, HBQ1, DNAJB2, THUMPD2, CBFA2T2,
PTK2, GTF2H2C_2, CLK1, CHD8, EIF2B3, SLC25A36, CLEC16A, OXSM, CCDC125, PMS1, PDXK, ORMDL1, ZNF292, PPP1R11, SMIM26, SEC22B, KCNK12, ZNF286A, UNC93B1, SLC26A1, NPC1, HIC2, WASHC2C, TCFL5, PPIL3,
NIF3L1, ARSB, SMIM14, LDAH, TMEM229B, CLP1, AHCYL1, TTLL4, IFT70B, ZNF451, GDAP1L1, SEC14L1, DGLUCY, CWC25, SCRT1, RNF130, HNRNPD, GHITM, MRPL53, PPP6R1, PKIB, GTF2H2, DBI, C2orf76, ADPGK,
DNAJC10, TRIM38, RAB36, OMA1, DAB1, CNPY3, ZSCAN22, BRMS1L, POU3F2, RTF2, PCBP2, TRMT6, NDUFAF5, MRPS31, MCM8, GTF3C4, ESF1, DDX31, AGPS, MRPL40, HIRA, ABCF2, PSMD3, DNAJC11, SH2B3,
RSL24D1, ROMO1, NHLRC1, NFS1, MAT2B, CHMP4C, SYNPO2, CNTRL, C5, STMN3, PTDSS1, MTERF3, CLPB, USP54, PMVK, CYB5R4, APOL3, ETV6, EPRS1, CEP192, GRM1, ABCA3, PRKDC, MCM4, EEF2K
